Organism: Homo sapiens
Source: miEAA, miRTarBase mature

microRNAs (11):
- hsa-let-7c-5p
- hsa-miR-124-3p
- hsa-miR-125b-5p
- hsa-miR-148b-3p
- hsa-miR-15a-5p
- hsa-miR-15b-5p
- hsa-miR-16-5p
- hsa-miR-193b-3p
- hsa-miR-195-5p
- hsa-miR-331-3p
- hsa-miR-9-5p

microRNA set: RHOV
